Organism: Homo sapiens
Source: ChEA3 tissue library, upper GI
Content: genes co-expressed with the factor in samples of this tissue

Co-expressed genes (300):
FKBP5, SORBS1, TACC1, ITGA7, PKD1, PALLD, PRUNE2, TNXB, ZBTB16, AOX1, ZHX3, GSN, TLN1, MAMDC2, LRP1, HSPG2, HIPK3, SVIL, SYNPO2, CSRP1, C7, MYOC, C3, NIBAN1, LPP,
NT5DC3, GPX3, PPP1R12B, MAOA, FLNC, ITGA5, TNS1, ZNF106, CBX7, CACNA1H, CHRDL1, ANTXR2, CNN1, PLIN4, PLN, ITGA1, PGM5, DAAM2, SCARA5, LONRF1, ABCC1, IL6ST, NACC2, CLIC4, PPP1CB,
FLNA, SLMAP, ITPR1, PRELP, SAMHD1, TMTC1, JPH2, KCNMA1, GLUL, AC013264.1, RP11-958N24.1, LAMA2, UBR4, EPAS1, VWF, DOCK11, EPHA7, EOGT, PYGB, SMTN, STON1, TMEM252, RHOB, GALNT15, AHNAK,
PTPRS, LAMB2, MYH11, HTR2B, MED13L, MBNL1, ARRDC4, FBXO32, PCDHGA12, AC004076.9, SORT1, HMCN1, CRIM1, ZBTB47, HLF, PDK4, TPM2, NPR1, ARHGAP10, TIMP3, ESYT2, GAS6, PPP1R12C, ITGB3, LTBP1,
CCDC69, TAGLN, IGSF9B, RASSF3, ATL3, HSPB8, VPS13D, SYDE2, C4A, ADCY5, EHBP1L1, RP11-114M1.3, AQP1, LOC100421166, MEDAG, IRAG1, INMT, MACF1, RPL7L1P9, COL4A4, HSPB7, ADAMTS15, PTGIS, CCN5, RP13-36G14.3,
RP11-41L14.1, LAMC1, SH3D19, PODN, SOD3, ASB2, ALDH1B1, KMT2D, MYZAP, ACACB, CDC42BPB, ITGAV, ASB5, PNPLA6, FYCO1, AK3P5, INPP5A, TEAD1, GPR150, PTGS1, TXNIP, TMEM47, PIK3R1, SPEG, CASQ2,
SUMO2P8, AOC3, CNTNAP3P2, TGFBR2, LCN6, KIF1C, SUN2, FGL2, AC004945.1, ABCA1, HCRTR1, ACTN1, ADH1B, COL4A6, FOSL2, CRISPLD2, SFRP5, MFGE8, DMPK, DUSP3, SORBS2, DMD, CPXM2, AKAP13, FHL1,
CILP, ZZEF1, ATP1A2, RP11-47G11.2, AMOTL1, ADARB1, BMP2KL, COL12A1, ACTN2, SKI, F8, RP4-614C10.1, TENT5B, RP11-358D17.1, MSRB3, NRXN3, MICAL2, TRAK2, TSC22D3, MAPK9, NRROS, CASZ1, RP11-578F21.10, MYLK, KL,
MYO1C, RP5-1166A24.1, NRP2, RASL12, MAOB, RP11-1212A22.1, IL4R, PKD1P1, SEBOX, SETD3, LNPEP, RP11-545A16.3, NKD1, ATP10A, RNF213, TMEM14EP, NTN1, RP11-258C19.4, OPN1SW, DGKG, UBE2CP3, SLC7A5P2, AGL, ARHGEF17, GABRA5,
CCDC50, CACNA1C, WWTR1, GPD1L, RYR2, RBM17P2, AC003989.4, FNBP1, DES, AC096949.1, USP9X, RP11-379F4.1, C4B, KANK2, TMEM129, ATP8A2P2, AC013461.1, IGF2R, PIP5K1C, C1S, SPTBN1, DYNC1H1, CSDE1, DGCR8, SLC38A1,
SLC1A7, CALD1, RP11-462H3.2, TMEM245, JMY, MCAM, RP11-115P21.1, PCNX1, RP11-177N22.2, SNRPGP18, BIRC6, SAMD4A, SPSB1, HUWE1, ATP2B4, NXPH3, PLXNB1, CTD-2381F24.1, AMELX, AC130360.8, JADE2, KRT18P57, CTB-133G6.1, PKD1P5, NDUFB5P2,
AQP7P4, PPTC7, RP11-430C7.2, SLC2A3P2, MEIS3P1, PACSIN2, RNF148, CADPS2, A4GALT, VIT, OXCT2P1, HRCT1, PARVA, TGIF2P1, A2M, BCL6, PTPRB, SETD7, ERRFI1, GXYLT1P3, RP5-979D14.1, AC096921.2, PBXIP1, RPL31P20, ATP5PBP5

Transcription factor: KLF9 (KLF transcription factor 9)
